Organism: Homo sapiens
Source: GeneSigDB
Tissue: Lymphoma
Study organism: Human
Platform: Custom cDNA Array
Source paper: PMID 12406872, Table41

Genes (267):
C1S, ATP5MC2, RALY, FOXM1, JPT1, LTB, POR, ZNF41, ZFPL1, ITGAL, ATM, COL5A1, RET, VGF, PRSS22, FBXO22, GSPT1, MXI1, ITGAX, NR2C1, MYL6, UQCRC2, GARS1, GNB2, STUB1,
CETN2, ACTB, POU2AF1, ORM1, PRKAR1A, TOP1, CDC25B, FOLR1, CS, MAP3K5, LCP1, SERPINF1, ACOX3, SLC25A13, ECHS1, AHCY, TMSB4X, PEX13, PKMYT1, MYBL2, STAT3, SMPD2, H3-3B, NEDD1, NNT,
E2F1, RNPS1, ADAM8, VCL, EIF4G3, SULT1A3, AARS1, OGDH, MSRB1, PHKG2, INSM1, CASP3, CD4, TAGLN2, PSMB9, ALDOA, HPRT1, MDH1, RAP1B, KPNA2, ATP5F1B, ACLY, PGAM1, RPL27, CD6,
CASP1, GBF1, NR4A1, TRIP13, PLOD3, VIM, LDHB, KMT2A, RCN2, DDIT3, UROS, MLF2, COL1A2, E2F4, PRDX3, IL13RA1, RAC1, PPIF, FGR, SDHB, TUBG2, MDH2, CDT1, GPX3, NSD2,
XPO1, MARS1, PABPC4, UBE4A, SNRPB, ENO1, MS4A7, AHR, TNFRSF17, PRKAG1, NPPA, MS4A2, POLD2, RGS10, ATP11A, CDK2, PA2G4, PRKACG, TK1, ACTR1A, SULT1A2, NBL1, IMPDH1, TEC, TPI1,
UBE2A, MBL2, DOC2B, SMARCD2, NXPH3, CHUK, GSTP1, HMOX2, TXN, ACTN3, ICAM2, CREM, SIAH1, RAD1, SACS, FPGS, PTPRA, KDELR2, CBFB, PMM2, HSPA5, SULT1A1, DLG5, NUDT1, BIRC5,
EIF4B, SLC7A5, GABBR1, BACH2, DLD, ANXA11, MAX, HLA-DRB1, GDI2, MGMT, ADA, GPR18, FKBP4, CACYBP, DDX21, EZH2, MMP9, MAPRE1, IRAG2, PCNA, CD79B, UFL1, CCT5, HK1, SLC25A15,
SUPT4H1, SLC25A5, TUBB4A, ALOX5AP, CCT6A, SH3BP2, CLTC, AKAP11, PSMA7, SEC61B, CBL, POLR3K, RPL11, PFKP, SEMA5A, COPS7A, PURB, FZD9, STAG3, CD69, ATP5F1C, HDGF, NFKB1, NMBR, CCNF,
MDFI, RARA, PDCD6, CDC20, TNFSF8, HIVEP2, TTK, PLAU, HSPD1, GJB2, C2CD5, GLG1, RPA3, RER1, INPPL1, ACTG1, VNN2, CSNK1D, GSS, B4GALT5, RASGRP2, MCM7, ELF1, ADRA1B, SYT7,
CLIC2, HLA-A, CKS2, ERG, ME1, VDAC2, PHYH, ANXA7, YWHAG, BCL2L1, ZWINT, IGFBP4, SPAG9, OAT, NME1, PSMA2, ZNF10, EFNB2, CRIP1, PMAIP1, CDK4, AKR7A2, SELL, FKBP1A, HNRNPDL,
GOT2, SHMT2, NME2, PSMC2, PLTP, RALA, PPP4C, CDC42, GLO1, PIM2, PIK3C3, DDX11, AKR1B1, TNFRSF11A, HIRIP3, ARHGAP4, CNTN1

Signature: Lymphoma_Martinez-Climent03_431genes
Table 4. List of genes with deregulated expression located at the transformation-associated chromosomal aberrations Genes showing at least 2-fold difference in expression upon transformation. In cases with genomic gain/amplification  overexpressed genes were considered. In cases with genomic deletion  genes with decreased expression are shown.
*Genes whose expression changed in two cases.
